# TERF1 (telomeric repeat binding factor 1)

Organism: Homo sapiens
Source: ChEA3, ARCHS4 co-expression library
Content: the 300 genes whose expression follows the factor's most closely across public RNA-seq samples

Co-expressed genes (300):
L1TD1, POLR3G, USP44, CRIPTO, CNMD, PHC1, ZFP42, VRTN, HHLA1, DPPA4, SLC16A1, DNMT3B, NR6A1, ANKRD18CP, HELLS, ABHD12B, TRIM71, SINHCAF, LARP7, UGP2, NANOG, APELA, AASS, SLC7A3, SEPHS1,
SNRPN, MSH2, NLGN4X, VASH2, C13orf42, CYP2S1, JADE1, ZIC2, RPL39L, CRIPTO3, CD24, SKIL, NPM1, SALL4, SEMA6A, PRDM14, LIN28A, JARID2, PAICS, ZSCAN10, PSIP1, FZD7, RBPMS2, SALL2, CXADR,
LDHB, EPHA1, BCAT1, BEND3, G3BP1, POU5F1B, SSB, NASP, AK4, ZIC5, HLA-DPB2, VSIG10, IDH1, CECR2, LRAT, TCF7L1, SET, ROR1, GULP1, PSAT1, XRCC5, GPR176, GPC4, ERVMER34-1, IGF2BP3,
HESX1, KNOP1, H2AZ1, LRRK1, PODXL, BNIP3P17, LRRN1, ADAMTS19, QSER1, ANOS1, HSPD1, HSP90AB1, DNMT3A, HMGB3, EEF1E1, RAN, ANP32E, SLIRP, NAE1, EIF4E, BAG4, LSM12, ZNF281, SNRPF, RRAS2,
LIN28B, ENAH, SNRPD1, SKA3, PSMA2, PRPF40A, PAWR, ZNF121, GLB1L3, FOXD3, SUMO1, MAD2L1, ABRACL, CLDN6, SMPDL3B, HMGB1, RRP15, IGF2BP1, TMX1, CLN8, TMEM167A, WDHD1, NLN, PPAT, MGST1,
LOC102724560, KLHDC7A, DCAF13, SSBP1, ZNF732, SFRP1, GABRB3, HSPE1, HDAC2, CDC123, CSE1L, ELOVL6, ESRP1, DCP2, CHST4, ZIC3, GINS1, FKBP3, DNA2, MTA3, SUMO2, NAA15, CEBPZ, SRP9, HAUS1,
NANOGP8, MFAP2, TIMCC, MIS18A, GGCT, UGT3A2, MORF4L1, TENT5B, GJC1, MRPL42, PTMA, SLC39A10, PRDX3, KIF20B, SUPT16H, FRAS1, POU5F1, MT-CO2, PARPBP, PSMA3, ADH5, CDC6, CENPU, ZNF93, B3GNT7,
PSMB5, TLK1, EPHX3, MCM3, UBE2V2, SFRP2, BUB1B, PAK1IP1, HNRNPA1, FLVCR1, ADD2, ACVR2B, FGFR1, USO1, DGKK, CCNC, DSCC1, ZNF770, LARS1, VRK1, EIF2S3, HNRNPA2B1, GRID2, RAD51AP1, PSMA4,
TCEAL8, RPP30, CHEK1, EIF1AX, CRYGEP, ZWILCH, ZNF649, OR7E12P, SMARCC1, MAD2L2, TMEM97, ARID3B, ILF2, NUDT15, GMNN, RPF2, KLHL23, CRIP3, CDCA7L, BUB1, IPO5, GTF2E1, SYT6, BLM, WWC2,
CPSF3, TARS1, DHX33, NUP35, ZNF826P, MTF2, MSH6, MDN1, PHC1P1, RASL11B, SRSF10, THRAP3, DNAJA2, SNRPG, PDHB, CCNG1, ZNF738, NAP1L1, LSM3, TRIML2, CKS2, ADSL, SRSF3, DLGAP5, CCDC138,
RCC2, TERF1P5, GET1P1, AEBP2, CKS1B, TFAM, MRPL3, FAM117B, PAFAH1B2, RFC3, WDR12, FDFT1, MDH1, MYH10, GINS2, MRPL39, TMTC3, MAK16, MRPS9, GJA1, PIMREG, EXOSC8, ZNF589, HTR7, ZNF90,
MRPL50, SMC3, TET1, LYPLA1, ZNF286A, CCT8, SALL3, FAM124A, EXTL2, NKX1-2, CNIH4, ESF1, ZBTB44, PLA2G3, CDC25A, TRIM59, PCLAF, SRRM1, GLDC, ALDH7A1, NUP107, PARP1, DEPDC1B, EIF3M, TTK
